Organism: Homo sapiens
Source: Rat Genome Database disease ontology annotations
Evidence codes: EXP inferred from experiment

Genes annotated directly (6):
- IL1R1 (interleukin 1 receptor type 1): EXP from CTD PMID:22533443
- IL6 (interleukin 6): EXP from CTD PMID:22533443
- ALOX12 (arachidonate 12-lipoxygenase, 12S type): EXP from CTD PMID:22533443
- FGFR2 (fibroblast growth factor receptor 2): EXP from CTD PMID:22533443
- IL1A (interleukin 1 alpha): EXP from CTD PMID:22533443
- IL1B (interleukin 1 beta): EXP from CTD PMID:22533443

Disease: Chemical Burns
Burns caused by contact with or exposure to CAUSTICS or strong ACIDS.
Identifier: DOID:9003730
Synonyms: caustic injury; Chemical Burn
Parent terms: is a Burns
